Disease: hypotaurinemic retinal degeneration and cardiomyopathy
Species: Homo sapiens
Database: GenCC gene-disease validity submissions
Identifier: MONDO:0007777

Genes (1):
- SLC6A6 (solute carrier family 6 member 6): limited (autosomal recessive, ClinGen) PMID:11772953 PMID:17137607; moderate (autosomal recessive, PanelApp Australia) PMID:29886034 PMID:31345061
